Compound: benzethonium chloride
Species: Homo sapiens
Database: DSigDB
Evidence: ChEMBL activity

Targets (4):
- TP53 (tumor protein p53): Potency 12589.3 nM
- KISS1R (KISS1 receptor)
- HTT (huntingtin): Potency 28183.8 nM
- NFE2L2 (NFE2 like bZIP transcription factor 2): Potency 20596.2 nM
